GO0046983 protein dimerization activity
Homo sapiens, miEAA, miRWalk GO mature

microRNAs (149):
hsa-let-7a-5p, hsa-let-7b-5p, hsa-let-7c-5p, hsa-let-7d-5p, hsa-let-7e-5p, hsa-let-7f-5p, hsa-miR-1-3p, hsa-miR-100-5p, hsa-miR-101-3p, hsa-miR-101-5p, hsa-miR-103a-3p, hsa-miR-106b-3p, hsa-miR-106b-5p, hsa-miR-10a-5p, hsa-miR-10b-5p, hsa-miR-1180-3p, hsa-miR-122-5p, hsa-miR-1226-3p, hsa-miR-1229-3p, hsa-miR-124-3p, hsa-miR-1258, hsa-mir-1258, hsa-miR-125a-5p, hsa-miR-125b-5p, hsa-miR-1260b,
hsa-miR-127-3p, hsa-miR-128-3p, hsa-miR-1301-3p, hsa-miR-130b-3p, hsa-miR-132-3p, hsa-miR-137-3p, hsa-miR-138-5p, hsa-miR-139-5p, hsa-miR-141-3p, hsa-miR-142-3p, hsa-miR-142-5p, hsa-miR-144-3p, hsa-miR-145-5p, hsa-miR-146a-5p, hsa-miR-148b-3p, hsa-miR-149-5p, hsa-miR-153-3p, hsa-miR-155-5p, hsa-miR-15a-5p, hsa-miR-15b-5p, hsa-miR-16-5p, hsa-miR-17-5p, hsa-miR-181a-5p, hsa-miR-182-5p, hsa-miR-183-5p,
hsa-miR-185-5p, hsa-miR-186-5p, hsa-miR-18a-3p, hsa-miR-18a-5p, hsa-miR-191-5p, hsa-miR-192-5p, hsa-miR-193b-3p, hsa-miR-196a-5p, hsa-miR-196b-5p, hsa-miR-197-3p, hsa-miR-199a-3p, hsa-miR-199a-5p, hsa-miR-199b-5p, hsa-miR-19a-3p, hsa-miR-19b-3p, hsa-miR-200b-3p, hsa-miR-202-3p, hsa-miR-203a-3p, hsa-miR-204-5p, hsa-miR-205-5p, hsa-miR-20a-5p, hsa-miR-20b-5p, hsa-miR-21-5p, hsa-miR-210-3p, hsa-miR-211-5p,
hsa-miR-214-3p, hsa-miR-215-5p, hsa-miR-218-5p, hsa-miR-221-3p, hsa-miR-222-3p, hsa-miR-224-5p, hsa-miR-23a-3p, hsa-miR-23b-3p, hsa-miR-24-3p, hsa-miR-25-3p, hsa-miR-26a-5p, hsa-miR-26b-5p, hsa-miR-27a-3p, hsa-miR-28-5p, hsa-miR-296-3p, hsa-miR-29a-3p, hsa-miR-29b-3p, hsa-miR-29c-3p, hsa-miR-30a-5p, hsa-miR-30b-5p, hsa-miR-30c-5p, hsa-miR-3144-3p, hsa-miR-32-5p, hsa-miR-320a-3p, hsa-miR-324-3p,
hsa-miR-324-5p, hsa-miR-326, hsa-miR-331-3p, hsa-miR-335-5p, hsa-miR-337-3p, hsa-miR-33a-5p, hsa-miR-340-3p, hsa-miR-340-5p, hsa-miR-342-3p, hsa-miR-342-5p, hsa-miR-34a-5p, hsa-miR-34b-3p, hsa-miR-34b-5p, hsa-miR-34c-5p, hsa-miR-373-3p, hsa-miR-374a-5p, hsa-miR-374b-5p, hsa-miR-375-3p, hsa-miR-378a-3p, hsa-miR-421, hsa-miR-423-3p, hsa-miR-423-5p, hsa-miR-424-5p, hsa-miR-450a-5p, hsa-miR-455-3p,
hsa-miR-484, hsa-miR-488-5p, hsa-miR-503-5p, hsa-miR-520h, hsa-miR-548d-3p, hsa-miR-559, hsa-miR-590-3p, hsa-miR-615-3p, hsa-miR-625-3p, hsa-miR-625-5p, hsa-miR-663a, hsa-miR-7-5p, hsa-miR-744-5p, hsa-miR-760, hsa-miR-769-3p, hsa-miR-769-5p, hsa-miR-877-5p, hsa-miR-9-5p, hsa-miR-92a-3p, hsa-miR-93-3p, hsa-miR-93-5p, hsa-miR-96-5p, hsa-miR-98-5p, hsa-miR-99a-5p
